GO term: regulation of macrophage migration
Species: Homo sapiens
Database: Gene Ontology annotations
Description: Any process that modulates the frequency, rate or extent of macrophage migration.
Identifier: GO:1905521
Parent terms: is a regulation of mononuclear cell migration
Regulates: regulates macrophage migration
Child terms with annotated genes: regulation of macrophage chemotaxis (26); regulation of microglial cell migration (8); negative regulation of macrophage migration (10); positive regulation of macrophage migration (26)
Aspect: biological process
Evidence codes: IEA electronic annotation; ISS sequence or structural similarity

Genes annotated directly (3):
- CD81 (CD81 molecule): involved in, ISS; IEA
- CD9 (CD9 molecule): involved in, IEA
- CSF1R (colony stimulating factor 1 receptor): involved in, ISS; IEA

Further genes annotated to more specific terms (38):
AKIRIN1 C3AR1 C5 C5AR1 CCL2 CCL3 CCL5 CD200 CD200R1 CMKLR1 CSF1 CX3CL1 CX3CR1 CXCL17 DDT EMILIN1 IL34 MAPK1 MAPK3 MDK MIF MIR128-1 MIR24-1 MMP14 MSTN
MTUS1 P2RX4 P2RY12 PTK2 PTK2B RARRES2 RTN4 SLAMF8 STAP1 THBS1 TNFSF18 TREM2 TRPV4
